# NOTCH T ALL UP WENG

Organism: Homo sapiens
Source: SignatureDB (Staudt laboratory)

Genes (52):
AGFG1, AHCY, B2M, CD3G, CD82, CDV3, CNBP, COPS6, YBX3, MIA2, DTX1, EIF4B, FABP5, FKBP5, GYG1, HES1, HEY1, ID2, IFI16, IGF2BP2, IGFBP6, IMPDH2, ISG15, LARS1, LDHA, MTF2, MYC, NOTCH1, NOTCH3, PDGFRB, PFKL, PGK1, PKP4, PLA2G12A, POLD1, DESI1, PRIM2, PRMT1, PTCRA, PTGES3, PTP4A3, PTPN22, RPL13A, RRM1, RSL1D1, SSRP1, TK1, TKT, TMEM131, TPI1, VARS1, XRCC6
